regulation of metanephric nephron tubule epithelial cell differentiation
Gallus gallus, Gene Ontology annotations

Any process that modulates the frequency, rate or extent of metanephric nephron tubule epithelial cell differentiation.

Identifier: GO:0072307
Parent terms: is a regulation of nephron tubule epithelial cell differentiation
Regulates: regulates metanephric nephron tubule epithelial cell differentiation
Aspect: biological process
Evidence codes: IEA electronic annotation

Genes annotated directly (1):
- LIF (leukemia inhibitory factor): involved in, IEA
